phasic smooth muscle contraction
Danio rerio, ZFIN single-gene phenotypes, by affected structure or process

A process in which force is generated within phasic smooth muscle tissue, resulting in a change in muscle geometry. Force generation involves a chemo-mechanical energy conversion step that is carried out by the actin/myosin complex activity, which generates force through ATP hydrolysis. In the phasic smooth muscle, the muscle contraction occurs without an ordered sarcomeric structure. Phasic smooth muscle contraction occurs in a series of discrete contractions and relaxations.

Identifier: GO:0014821
Parent terms: is a smooth muscle contraction
Child terms with annotated genes: intestine smooth muscle contraction (3); peristalsis (2)
Aspect: biological process

Genes whose perturbation gives this phenotype (1):
- med24 (mediator complex subunit 24): (occurrence) med24<w24/w24> ZDB-PUB-151222-17; (frequency) med24<w24/w24> ZDB-PUB-151222-17

Further genes annotated to more specific terms (2):
- acta2 (actin alpha 2, smooth muscle)
- myh11a (myosin, heavy chain 11a, smooth muscle)
